Organism: Homo sapiens
Source: miEAA, miRTarBase mature

microRNAs (24):
- hsa-miR-3646
- hsa-miR-204-5p
- hsa-miR-548am-3p
- hsa-miR-548ah-3p
- hsa-miR-4433b-5p
- hsa-miR-623
- hsa-miR-4646-3p
- hsa-miR-4780
- hsa-miR-1260a
- hsa-miR-1260b
- hsa-miR-4433a-5p
- hsa-miR-5006-3p
- hsa-miR-548ae-3p
- hsa-miR-548j-3p
- hsa-miR-1224-3p
- hsa-miR-548aj-3p
- hsa-miR-3662
- hsa-miR-4755-5p
- hsa-miR-5582-3p
- hsa-miR-548x-3p
- hsa-miR-548aq-3p
- hsa-miR-211-5p
- hsa-miR-6780b-3p
- hsa-miR-197-3p

microRNA set: ATF6B
